# U2-type post-spliceosomal complex

Organism: Saccharomyces cerevisiae S288C
Source: Gene Ontology annotations
Aspect: cellular component
Evidence codes: IBA biological aspect of ancestor; IDA direct assay; IMP mutant phenotype

A spliceosomal complex that is formed following the second splicing event and contains the spliced product, the excised intron, and three snRNPs, U5, U2 and U6.

Genes annotated directly (3):
- SLU7 (mRNA splicing protein SLU7): part of, IDA PMID:12212850
- PRP18 (mRNA splicing protein PRP18): part of, IDA PMID:12212850; IBA
- PRP22 (DEAH-box ATP-dependent RNA helicase PRP22): part of, IMP PMID:12212850

Identifier: GO:0071021
Synonyms: major post-spliceosomal complex
Parent terms: is a U2-type spliceosomal complex; is a post-spliceosomal complex
